abnormal somite shape
Mus musculus, Mouse Genome Informatics, Mammalian Phenotype annotations of single-gene genotypes

anomaly in the characteristic surface outline or contour of mesodermal clusters that are arranged segmentally along the anterior posterior axis of an embryo

Identifier: MP:0001691
Synonyms: irregular somite shape
Parent terms: is a abnormal somite development

Genes whose perturbation gives this phenotype (56):
- Opa1 (OPA1, mitochondrial dynamin like GTPase): Opa1<lilr3>/Opa1<lilr3> PMID:20652258; Opa1<em1(IMPC)Bay>/Opa1<em1(IMPC)Bay>
- Flnc (filamin C, gamma): Flnc<em1(IMPC)Bay>/Flnc<em1(IMPC)Bay>
- Dll3 (delta like canonical Notch ligand 3): Dll3<pu>/Dll3<pu> PMID:9662403
- Lipt2 (lipoyl(octanoyl) transferase 2 (putative)): Lipt2<em1(IMPC)Bay>/Lipt2<em1(IMPC)Bay>
- Hus1 (HUS1 checkpoint clamp component): Hus1<tm1Led>/Hus1<tm1Led> PMID:10921903
- Sfr1 (SWI5 dependent recombination repair 1): Sfr1<em1(IMPC)Mbp>/Sfr1<em1(IMPC)Mbp>
- Foxa2 (forkhead box A2): Foxa2<tm1Jrt>/Foxa2<tm1Jrt> PMID:8069909
- Zmym2 (zinc finger, MYM-type 2): Zmym2<em1(IMPC)Bay>/Zmym2<em1(IMPC)Bay>
- Pofut1 (protein O-fucosyltransferase 1): Pofut1<tm1Pst>/Pofut1<tm1Pst> PMID:12697902; Pofut1<tm2Pst>/Pofut1<tm1Pst> PMID:16227600
- Ptk7 (PTK7 protein tyrosine kinase 7): Ptk7<Gt(Betageo)1Matl>/Ptk7<Gt(Betageo)1Matl> PMID:15229603
- Vcan (versican): Vcan<em2(IMPC)Mbp>/Vcan<em2(IMPC)Mbp>
- Alg10 (ALG10 alpha-1,2-glucosyltransferase): Alg10b<tm1.1(KOMP)Vlcg>/Alg10b<tm1.1(KOMP)Vlcg>
- Pigq (phosphatidylinositol glycan anchor biosynthesis, class Q): Pigq<tm2b(EUCOMM)Wtsi>/Pigq<tm2b(EUCOMM)Wtsi>
- Epb41l5 (erythrocyte membrane protein band 4.1 like 5): Epb41l5<Gt(XC282)Byg>/Epb41l5<lulu> PMID:17507402
- nt (no turning deletion region): nt/nt PMID:9466889
- Ift54 (intraflagellar transport 54): Traf3ip1<em1(IMPC)Bay>/Traf3ip1<em1(IMPC)Bay>
- Hira (histone cell cycle regulator): Hira<tm1Pjs>/Hira<tm1Pjs> PMID:11884616
- Has2 (hyaluronan synthase 2): Has2<tm1Jam>/Has2<tm1Jam> PMID:10930438
- Rpl10a (ribosomal protein L10A): Rpl10a<em2Mbar>/Rpl10a<em2Mbar> PMID:36123354
- Krit1 (KRIT1, ankyrin repeat containing): Krit1<tm1.1(KOMP)Vlcg>/Krit1<tm1.1(KOMP)Vlcg>
- Hes7 (hes family bHLH transcription factor 7): Hes7<tm1Kag>/Hes7<tm1Kag> PMID:11641270
- Pdhb (pyruvate dehydrogenase (lipoamide) beta): Pdhb<em1(IMPC)Bay>/Pdhb<em1(IMPC)Bay>
- Dll1 (delta like canonical Notch ligand 1): Dll1<tm1Gos>/Dll1<tm1Gos> PMID:9109488; Dll1<m594592Hubr>/Dll1<m594592Hubr> PMID:21559415
- Ror2 (receptor tyrosine kinase-like orphan receptor 2): Ror2<tm1Ymi>/Ror2<tm1Ymi> PMID:14745966
- Glmn (glomulin, FKBP associated protein): Glmn<em1(IMPC)Bay>/Glmn<em1(IMPC)Bay>
- Furin (furin, paired basic amino acid cleaving enzyme): Furin<tm1Ajmr>/Furin<tm1Ajmr> PMID:9811571
- Ssbp3 (single-stranded DNA binding protein 3): Ssbp3<Tg(SOD1)1Hssk>/Ssbp3<Tg(SOD1)1Hssk> PMID:15857913
- Zeb2 (zinc finger E-box binding homeobox 2): Zeb2<tm1.2Yhi>/Zeb2<tm1.2Yhi> PMID:16127714
- Foxo1 (forkhead box O1): Foxo1<tm1.1Dac>/Foxo1<tm1.1Dac> PMID:22055502
- Mv (malformed vertebrae): Mv/Mv PMID:1180391
- Nog (noggin): Nog<em1(IMPC)Mbp>/Nog<em1(IMPC)Mbp>
- Mib1 (MIB E3 ubiquitin protein ligase 1): Mib1<tm1Art>/Mib1<tm1Art> PMID:16061358
- Rev3l (REV3 like, DNA directed polymerase zeta catalytic subunit): Rev3l<tm1Rwd>/Rev3l<tm1Rwd> PMID:11050392
- Prkar1a (protein kinase, cAMP dependent regulatory, type I, alpha): Prkar1a<tm1Gsm>/Prkar1a<tm1Gsm> PMID:12004056
- Psen1 (presenilin 1): Psen1<tm1Pcw>/Psen1<tm1Pcw> PMID:9153393
- Cdh2 (cadherin 2): Cdh2<tm1Hyn>/Cdh2<tm1Hyn> PMID:10545229
- Vangl2 (VANGL planar cell polarity 2): Vangl2<Lp>/Vangl2<Lp> PMID:9545534; Vangl2<Lp>/Vangl2<Lp> PMID:14039372
- Tmem70 (transmembrane protein 70): Tmem70<em2(IMPC)Bay>/Tmem70<em2(IMPC)Bay>
- Rad9a (RAD9 checkpoint clamp component A): Rad9a<tm1.1(KOMP)Wtsi>/Rad9a<tm1.1(KOMP)Wtsi>
- Eng (endoglin): Eng<em1(IMPC)Mbp>/Eng<em1(IMPC)Mbp>
- Rere (arginine glutamic acid dipeptide (RE) repeats): Rere<om>/Rere<om> PMID:14645126; Rere<om>/Rere<Gt(PTO26)1Byg> PMID:14645126
- Ankmy2 (ankyrin repeat and MYND domain containing 2): Ankmy2<em1(IMPC)Bay>/Ankmy2<em1(IMPC)Bay>
- Isyna1 (myo-inositol 1-phosphate synthase A1): Isyna1<em1(IMPC)Bay>/Isyna1<em1(IMPC)Bay>
- Atp1b3 (ATPase, Na+/K+ transporting, beta 3 polypeptide): Atp1b3<em1(IMPC)Bay>/Atp1b3<em1(IMPC)Bay>
- Slc30a9 (solute carrier family 30 (zinc transporter), member 9): Slc30a9<em1(IMPC)Bay>/Slc30a9<em1(IMPC)Bay>
- Sass6 (SAS-6 centriolar assembly protein): Sass6<em1(IMPC)Bay>/Sass6<em1(IMPC)Bay>
- Tbx20 (T-box 20): Tbx20<em1(IMPC)Mbp>/Tbx20<em1(IMPC)Mbp>
- Aph1a (aph1 homolog A, gamma secretase subunit): Aph1a<tm1.1Bdes>/Aph1a<tm1.1Bdes> PMID:15665098
- Tgds (TDP-glucose 4,6-dehydratase): Tgds<em1(IMPC)Mbp>/Tgds<em1(IMPC)Mbp>
- Med12 (mediator complex subunit 12): Med12<tm1Hsch>/Y PMID:20630950
- Shh (sonic hedgehog signaling molecule): Shh<tm1Chg>/Shh<tm1Chg> PMID:15105374
- Ctbp2 (C-terminal binding protein 2): Ctbp2<em1(IMPC)Bay>/Ctbp2<em1(IMPC)Bay>
- Nr6a1 (nuclear receptor subfamily 6, group A, member 1): Nr6a1<tm1b(EUCOMM)Wtsi>/Nr6a1<tm1b(EUCOMM)Wtsi>
- Atp1b1 (ATPase, Na+/K+ transporting, beta 1 polypeptide): Atp1b1<em1(IMPC)Mbp>/Atp1b1<em1(IMPC)Mbp>
- Foxc2 (forkhead box C2): Foxc2<tm1Blh>/Foxc2<tm1Blh> PMID:9106663; Foxc2<tm1Blh>/Foxc2<tm1Blh> PMID:15196959
- Otx2 (orthodenticle homeobox 2): Otx2<tm1Sla>/Otx2<tm1Sla> PMID:8565836; Otx2<tm1Pas>/Otx2<tm1Pas> PMID:7588062
